# nucleotide-excision repair factor 1 complex

Organism: Schizosaccharomyces pombe
Source: Gene Ontology annotations
Aspect: cellular component
Evidence codes: IBA biological aspect of ancestor; IPI physical interaction

One of several protein complexes involved in nucleotide-excision repair; possesses DNA damage recognition and endodeoxynuclease activities. In S. cerevisiae, it is composed of Rad1p, Rad10p, and Rad14p; in human the subunits are ERCC4/XPF, ERCC1 and XPA, respectively.

Genes annotated directly (3):
- rad16 (DNA repair endonuclease XPF): part of, IPI with swi10 PMID:8114734; IBA
- rhp14 (DNA repair protein): part of, IBA
- swi10 (DNA repair endonuclease non-catalytic (ERCC1) subunit Swi10): part of, IPI with rad16 PMID:8114734; IBA

Identifier: GO:0000110
Synonyms: NEF1 complex; XPA-ERCC1-ERCC4 complex
Parent terms: is a nucleotide-excision repair complex
